Set: Sixth nerve palsy
Species: Homo sapiens
Database: Enrichr library Rare Diseases AutoRIF ARCHS4 Predictions
Set type: genes associated with a disease
Resource: https://amp.pharm.mssm.edu/geneshot/

Genes (200):
PLD3, GAA, CTSZ, NAGLU, SLC66A2, LILRB2, TMEM63B, TOM1, RALGDS, CFI, GLUD1, TTYH3, FTL, PILRA, TICAM1, SLC38A10, ITIH3, TBC1D2B, MBL2, PSAP, PIP5K1C, NINJ1, AFM, F9, ORM2,
TBC1D9B, SPHK1, NAPA, SLCO2B1, ABCD1, INF2, C4BPA, EPHX1, C9, ASGR2, CPB2, AOX1, SLC38A3, RAB5C, HPX, GNAI2, LAMP1, PLAUR, TNFRSF1A, TF, CTIF, TNFRSF1B, SIGLEC1, DOT1L, CYP2E1,
SCAF1, SIRPA, PPP1R12C, ABHD12, HSD17B6, CAMTA2, ACSM5, H6PD, MMP19, PAH, ITIH4, FGA, APOC4-APOC2, ACP2, ARG1, BCL3, GRAMD1A, CLCN7, DPYS, SPSB1, TOLLIP, APOC1, NDST1, MINK1, FGG,
CTSA, ACAA1, FCGRT, HPR, PNPLA6, TNIP1, LILRB4, PPP1R9B, CEBPB, INSIG1, C4A, SLC15A3, APOA5, SLC2A6, AGT, C2, PPARD, AMPD3, SDS, CFB, SERPINA5, ITIH1, CTSB, MTND4P20, MGAT1,
OGFR, TMBIM1, SERPINA1, FAM20C, MYO9B, ANGPTL3, AGXT, RAB35, DHX58, C1QC, C8A, ARHGEF10L, C4B, WBP2, CLIP2, GPR84, PC, SRC, MAT1A, CYP27A1, ANG, SERPIND1, SDF4, MST1P2, EHD1,
STAB1, AP5Z1, C8B, APOH, CHMP4B, ICAM1, CYP2C8, ARL8A, CD68, TAOK2, LRP1, PFKFB3, FGL1, SELENOP, F11, ALB, MST1, VTN, ORM1, DENND5A, TPCN1, ACSL1, POR, F7, ATRN,
FGB, ARHGEF11, SLC22A1, CD14, AMBP, PRODH2, PLG, GAS7, ARHGEF2, PPP6R2, TGOLN2, FURIN, ZYX, C3, SERPINF2, TMEM127, TPP1, MAPKAPK2, PXDC1, GRN, FOSL2, CFHR5, RNF19B, NUCB1, GJB1,
CYP2C9, PLEKHO2, PROC, C1RL, ALDH4A1, ZC3H12A, NACC2, HGFAC, MAN2B1, TFE3, USF2, OSGIN1, GRINA, EMILIN2, UGT2B10, ACAP3, PLEKHM2, SLC2A2, GAK, CLPTM1, SBNO2, MGRN1, DRAM1, ATXN7L3, FTCD
